Gene list: EF-hand domain
Species: Caenorhabditis elegans
Database: WormEnrichr library InterPro Domains 2019
Set type: genes whose proteins contain a domain or belong to a family

Genes (21):
- bli-3 (Dual oxidase 1)
- cal-1 (Calmodulin-like protein;EF-hand domain-containing protein)
- cex-1 (Calexcitin-1)
- cex-2 (Calexcitin-2)
- cmd-1 (Calmodulin;EF-hand domain-containing protein)
- cnb-1 (EF-hand domain-containing protein;Protein phosphatase 2B regulatory subunit cnb-1)
- cyk-3 (Ubiquitin carboxyl-terminal hydrolase cyk-3)
- dgk-3 (putative diacylglycerol kinase 3)
- micu-1 (Calcium uptake protein 1 homolog, mitochondrial)
- miro-1 (Mitochondrial Rho GTPase 1)
- mlc-1 (Myosin regulatory light chain 1)
- mlc-2 (Myosin regulatory light chain 2)
- mlc-3 (EF-hand domain-containing protein;Myosin, essential light chain)
- mlc-4 (Myosin regulatory light chain)
- mlc-5 (Myosin-2 essential light chain)
- ncs-1 (Neuronal calcium sensor 1)
- ncs-2 (Neuronal calcium sensor 2)
- pef-1 (Serine/threonine-protein phosphatase with EF-hands pef-1)
- rom-2 (Inactive rhomboid-related protein 2)
- rsef-1 (Ras and EF-hand domain-containing protein homolog)
- tnc-2 (Troponin C)
